microRNA set: calcitriol biosynthetic process from calciol (GO:0036378)
Species: Homo sapiens
Database: miEAA, GO Annotations indirect mature

microRNAs (21):
- hsa-miR-449c-5p
- hsa-miR-6758-5p
- hsa-miR-5681a
- hsa-miR-4311
- hsa-let-7a-5p
- hsa-miR-8059
- hsa-miR-4471
- hsa-miR-18a-3p
- hsa-miR-1827
- hsa-miR-34b-5p
- hsa-miR-6882-3p
- hsa-miR-6894-3p
- hsa-miR-6856-5p
- hsa-miR-1292-5p
- hsa-miR-548au-3p
- hsa-miR-26b-5p
- hsa-miR-1178-5p
- hsa-miR-16-5p
- hsa-miR-31-5p
- hsa-miR-2682-5p
- hsa-miR-4290
